GO term: fatty acid amide hydrolase activity
Species: Bos taurus
Database: Gene Ontology annotations
Description: Catalysis of the hydrolysis of a fatty acid amide to yield a fatty acid.
Identifier: GO:0017064
Parent terms: is a hydrolase activity, acting on carbon-nitrogen (but not peptide) bonds, in linear amides
Aspect: molecular function
Evidence codes: IBA biological aspect of ancestor; IEA electronic annotation

Genes annotated directly (4):
- NAAA (N-acylethanolamine acid amidase): enables, IEA
- FAAH (fatty acid amide hydrolase): enables, IEA; IBA
- LOC513210 (fatty acid amide hydrolase): enables, IEA
- ASAH1 (N-acylsphingosine amidohydrolase 1): enables, IEA
